Organism: Homo sapiens
Source: Harmonizome
Protein domains predicted for gene products based on sequence similarity to known domain signatures

ALDH1L1, ALDH1L2, GART (Phosphoribosylglycinamide formyltransferase, active site)
CDKAL1 (MiaB-like tRNA modifying enzyme, archaeal-type)
MOBP (Myelin-associated oligodendrocyte basic protein)
FRG1 (FRG1-like)
FGF17 (Fibroblast growth factor 17)
PPM1A, PPM1B, PPM1N (Protein serine/threonine phosphatase 2C, C-terminal)
PRR14, PRR14L (Tantalus-like)
UBN1, UBN2 (Ubinuclein middle domain)
ABRA (Actin-binding Rho-activating protein)
HEXA, HEXB (Chitobiase/beta-hexosaminidase domain 2-like)
TNRC6A, TNRC6B, TNRC6C (Argonaute hook domain)
ARPC3 (Actin-related protein 2/3 complex subunit 3)
SARS1, SARS2 (Serine-tRNA ligase, type1)
ELFN2 (LPXTG cell wall anchor domain)
SYTL5 (Synaptotagmin-like protein 5)
RPS9 (Ribosomal protein S4, conserved site)
NPBWR1, NPBWR2 (Neuropeptide B/W receptor family)
HYLS1 (Hydrolethalus syndrome protein 1, C-terminal domain)
SMARCA2 (SWI/SNF complex subunit SMARCA2)
VRK3 (Zinc-ribbon domain)
NEIL2, NEIL3 (Zinc finger, DNA glycosylase/AP lyase-type)
RPL7, RPL7L1 (Ribosomal protein L7, eukaryotic)
ATP6V0E1, ATP6V0E2 (ATPase, V0 complex, subunit e1/e2)
CKB, CKM, CKMT1B, CKMT2 (ATP:guanido phosphotransferase active site)
CACNA2D1, CACNA2D2 (Voltage-dependent calcium channel, alpha-2/delta subunit, conserved region)
DMC1, RAD51, RAD51B, RAD51C, RAD51D, XRCC3 (DNA recombination and repair protein, RecA-like)
ASPSCR1 (UBX domain containing protein TUG/UBX4)
PPARD (Peroxisome proliferator-activated receptor, beta)
SF3B1 (Splicing factor 3B subunit 1)
RPL12 (Ribosomal protein L11, conserved site)

Collection: InterPro Predicted Protein Domain Annotations
